# DNA (cytosine-5-)-methyltransferase activity, acting on CpG substrates

Organism: Macaca mulatta
Source: Gene Ontology annotations
Aspect: molecular function
Evidence codes: IBA biological aspect of ancestor

Catalysis of the reaction: S-adenosyl-L-methionine + CpG (in DNA) = S-adenosyl-L-homocysteine + 5-MeCpG (in DNA).

Genes annotated directly (1):
- DNMT3B (DNA methyltransferase 3 beta): enables, IBA

Identifier: GO:0051718
Parent terms: is a DNA (cytosine-5-)-methyltransferase activity
